Organism: Gallus gallus
Source: Gene Ontology annotations
Aspect: cellular component
Evidence codes: IBA biological aspect of ancestor; IEA electronic annotation

Genes annotated directly (6):
- NAV1 (neuron navigator 1): is active in, IBA
- MAP2 (microtubule associated protein 2): located in, IEA
- ANK3 (ankyrin 3): is active in, IBA | located in, IEA
- MAP1A (microtubule associated protein 1A): located in, IEA
- KCNQ3 (potassium voltage-gated channel subfamily Q member 3): located in, IEA
- LRRC7 (leucine rich repeat containing 7): is active in, IBA

Genes annotated directly: is active in, IEA (4):
- CNTN2 (contactin 2)
- DLG2 (discs large MAGUK scaffold protein 2)
- KCNA1 (potassium voltage-gated channel subfamily A member 1)
- KCNAB2 (potassium voltage-gated channel subfamily A regulatory beta subunit 2)

GO term: axon initial segment
Portion of the axon proximal to the neuronal cell body, at the level of the axon hillock. The action potentials that propagate along the axon are generated at the level of this initial segment.
Identifier: GO:0043194
Synonyms: initial segment
Parent terms: is a cellular anatomical structure; part of main axon
